GO term: alkylated DNA binding
Species: Schizosaccharomyces pombe
Database: Gene Ontology annotations
Description: Binding to an alkylated residue in DNA.
Identifier: GO:0032131
Parent terms: is a damaged DNA binding
Child terms with annotated genes: O6-alkylguanine-DNA binding (1)
Aspect: molecular function
Evidence codes: IBA biological aspect of ancestor; IDA direct assay

Genes annotated directly (2):
- mag1 (DNA-3-methyladenine glycosylase Mag1): enables, IDA PMID:21960007; IBA
- mag2 (DNA-3-methyladenine glycosylase Mag2): enables, IBA

Further genes annotated to more specific terms (1):
atl1
